Organism: Drosophila melanogaster
Source: FlyEnrichr library GO Biological Process GeneRIF
Set type: genes linked to the term through PubMed papers that mention both

Genes (9):
Abl, Akap200, mir-125, N, numb, pon, Rab8, spdo, strat

Gene set: Notch signaling pathway (GO:0007219)
